Organism: Aspergillus nidulans FGSC A4
Source: Gene Ontology annotations
Aspect: cellular component
Evidence codes: IBA biological aspect of ancestor; IEA electronic annotation

Genes annotated directly (2):
- ANIA_08253 (rRNA-binding endoribonuclease): part of, IBA; IEA
- ANIA_09398 (snoRNA-binding rRNA-processing protein ENP1): part of, IBA; IEA

Genes annotated directly: part of, IEA (8):
ANIA_06266, ANIA_03313, ANIA_04087, ANIA_05875, ANIA_00350, ANIA_01175, ANIA_06265, ANIA_00247

Genes annotated directly: part of, IBA (4):
- ANIA_06363 (protein kinase RIO1)
- ANIA_02262 (ribosome biogenesis protein LTV1)
- nop9 (RNA-binding RNA processing protein NOP9)
- ANIA_00124 (protein kinase RIO2)

Further genes annotated to more specific terms (2):
ANIA_01434 noc4

GO term: preribosome, small subunit precursor
A preribosomal complex consisting of 20S pre-rRNA, ribosomal proteins including late-associating small subunit proteins, and associated proteins; a precursor of the eukaryotic cytoplasmic small ribosomal subunit.
Identifier: GO:0030688
Parent terms: is a preribosome
Child terms with annotated genes: Noc4p-Nop14p complex (2)
